# Human VLMC L1-5 PDGFRA COLEC12

Organism: Homo sapiens
Source: Enrichr library Allen Brain Atlas 10x scRNA 2021
Set type: marker genes of a cell type
Resource: https://portal.brain-map.org/

Up-regulated or higher (30):
KCTD9 LAMA2 CHD9 PRRX1 SLC7A11 ARHGAP29 PLEKHG1 LEPR ZEB1 LOC105379082 PARD3B FGD6 FNDC3B CXCL12 SPTBN1 LINC01088 ABCA10 PLXDC1 ABCA9 WWTR1 MRC2 SVIL PDGFRB RNF220 COL18A1
ZHX2 TNFRSF19 DCN LAMC3 BICC1

Down-regulated or lower (742):
TBC1D22A NR2C1 AGFG1 WDR70 MAP2K5 SPG11 OSBPL9 PPIG TMEM161B-DT MFF CDC14B NAV3 SSBP2 CCDC91 DST N4BP2L2 AKAP9 CCSER2 SECISBP2L PCNX1 RBM39 OXR1 PRKAR2A SIK2 TMBIM6
ANKS1B ZFYVE9 RAB28 ZEB2 NEGR1 KIF1B FNDC3A MAPK8 FAM185A NCOA1 NOVA1 PJA2 CHM PCMTD1 TRIP12 TRIM23 MT-CO3 AIG1 CUL1 SERINC1 ARFGEF1 SPTAN1 BTAF1 ATXN1 TANC2
GPATCH8 ERBIN PBRM1 COP1 PDE4D MAST4 NPEPPS TRAPPC9 FBXL17 SCAPER ACIN1 KIDINS220 GOLGA4 HSD17B12 SPPL3 OLA1 BTRC JAZF1 RB1CC1 COG5 SOS2 ABI1 BIRC6 TBCA HCN1
MGA SRPK2 SENP6 FRY RBM33 HDAC8 UVRAG DYM KLHL24 CPLANE1 JARID2 THADA ZMYM2 ANKRD12 PHKB SF3B1 NKTR NSD3 BICD1 PPP1R12B OGA CLU TTC3 KDM2A KMT2A
SETD5 PAN3 TNPO1 ZHX3 SPRED1 CLASP1 TPP2 AFF4 ARHGAP26 POU2F1 MEG3 SFPQ KLHDC10 DNM3 KAZN PRICKLE2 CAMSAP2 OPHN1 REV3L ZSWIM6 FBN1 NFKB1 RCAN2 TAOK3 NLK
RALGAPA2 ATP9B PREPL PPP3CA SLC38A1 IDS KTN1 TET2 ASPH BAZ2B SLC30A9 TRPC1 RIF1 SLC25A27 ATOSA RBL2 UBE2D3 AMBRA1 MAP2K4 OSBPL8 OSBPL3 CHD6 NCOR1 CDC27 RNF217
ATAD1 ACAP2 APC UBE2E3 ARHGEF12 WDR7 CDKAL1 AGAP1 IGF1R TRIP11 HERC1 ANKRD11 KIAA0232 TRIM33 PPP1R12A PHF21A SEPTIN7 SIK3 SNX13 MAP4K4 FCHSD2 OGT DMXL1 FIP1L1 FNIP1
NR4A2 TRPM7 ZNF704 KANSL1 NUTM2B-AS1 VEZT BDP1 LRRTM4 PRKN VPS13D VPS8 EFR3A EXOC6B CCNY ZSWIM5 RNGTT SEPTIN2 NTRK2 PIK3C3 ATP1B1 EEF1A1 RIC8B SYT1 CAMK1D DIS3L2
ZNF280D SETBP1 ARB2A NRG3 UBE2E2 COPA SCFD1 WNK1 G3BP2 UBE3A WWOX BTBD7 BCAP29 ROCK2 RBPJ ITM2B STAU2 MRTFA ETNK1 BRD10 NCKAP1 ZNF248 SMCHD1 UCHL1 GLG1
MPDZ NSMAF PCM1 FOXN3 CAPN7 LUC7L3 NDFIP1 ZNF451 FUS JPX ZNF609 BMPR2 ATR SPIDR ADK FAR1 APPBP2 NUP58 STK39 CALM2 CLSTN1 ITSN2 DPYSL2 ZC3H12B GNAS
MAP4K3 KPNA1 ORC3 PHIP TMEM135 MNAT1 CEP85L PHC2 PCGF5 USP33 STRN3 HUWE1 DENND1A MTA3 TNIK LINGO1 AP3S1 UNC5C KDM4C GUSBP1 SLMAP UBR3 MDN1 ATXN10 ATP1B3
RABGAP1 PCDH9 FARS2 EHMT1 ATF6 MYO9A U2SURP HSP90B1 CNOT2 YLPM1 XRCC5 DIAPH2 VPS54 ARRB1 CPE PDS5B SNRNP70 ATP2B1 GPHN LMBRD1 LRCH3 PPP2R5E UBE2K HNRNPH1 FMNL2
THRB RPS7 ARHGEF7 INO80D RANBP9 ZNF292 PAK2 SMAP1 CDC42BPA GPBP1 ZNF644 AP2B1 TMEM108 PKN2 GIGYF2 TASOR2 PAPOLA ARL15 GBF1 MBOAT2 GPATCH2L RAPGEF4 SPRED2 MLLT10 RBM6
SCLT1 RASA1 ROCK1 TBCK PIBF1 PSPC1 METTL15 GLS NCALD EIF4A2 SUPT3H EVI5 TRIO WDFY3 ASCC3 ATXN2 PSMD1 DDX17 PTBP2 CSNK1A1 YWHAZ KMT2E SREBF2 MED13L CASK
UBN2 USP24 ASAP1 SMYD3 MATR3 HNRNPH3 CEP350 URI1 ATRX MT-CO2 NR3C2 TNKS SCFD2 FYN TULP4 HNRNPC RNF145 KIFAP3 RPS6KC1 EWSR1 SOBP FAM135A ZNF638 TCF25 ANKH
PARP8 PPP3CB CDK8 ZDHHC21 SPAG9 SRSF5 NSMCE2 HECTD4 ZNF385D ATE1 FAM13B UBE2B SETD2 NFIB PIK3CA VWA8 THOC2 TDRD3 GMDS STXBP5 LOC105377866 ATF7IP CNOT4 AVL9 KAT6A
MARCHF6 LCOR SLC26A3 TFCP2 NPAS3 EFNA5 ARHGAP32 ERC1 PAFAH1B1 FOCAD AKAP10 PSAP EXOC1 AFDN HELZ REV1 DENND5B MACF1 DCUN1D4 SYNE1 DICER1 HIVEP2 UGGT2 CSMD1 ARID1A
SEC24B QTMAN TUT4 COA1 ARID1B RGL1 KIAA1328 BLTP1 RAPGEF2 DNAJB14 ARMCX4 ACBD6 NRXN3 LOC102724832 RASA2 CALM1 PPP6R3 SRSF11 FER GTF2I UMAD1 NF1 TFG PICALM TMCC1
RABEP1 PPP1CB SDCCAG8 TNRC6A MON2 FOXJ3 SPART PUM2 ZKSCAN1 TMEM131 XRN1 USP15 LRBA CLCN3 RNF130 SLC44A1 USP32 CD47 DNAAF9 UBR2 RFX3 YTHDC2 UBE2W FAF1 HIPK3
ZRANB2 FTH1 RBM5 ACTR2 WDPCP RFX7 NFATC3 DENND4A NAV2 AFF3 KATNBL1 PRKACB VTI1A COMMD10 ZFR ATG7 FBXL20 CACNA1C RNF13 DMD INVS RTN4 TBC1D19 ODF2L KMT2C
DIP2B RUFY3 USP48 VPS13A RAB3GAP1 HNRNPDL LIMCH1 PKD2 LOC642776 ACYP2 MIPOL1 ANKRD36 AGO3 WSB1 BRAF ZZZ3 ARHGAP21 ADD1 WNK2 AHI1 DKK3 MED13 AHCYL2 ZMYND11 PHF14
MAPK8IP3 ARGLU1 MDM4 UBE2H MEF2A MLLT3 ESYT2 NBAS ARMC8 GNB1 TTC17 SGIP1 UBR1 CYTH3 LOC100506990 CKB SOS1 SRGAP2 PRRC2C ZFAND3 TFDP2 GSK3B DCAF5 ACTB FRYL
DCAF10 CHCHD3 LRRC37A3 TRAPPC8 RAPGEF6 FHIT DOP1A TAX1BP1 SKIC3 FTO CELF1 CACUL1 RASAL2 SHPRH SORBS1 RSRP1 KIAA0825 LARP4B ENTREP2 NPIPB4 TTC14 MAPRE2 MT-CO1 TRIM44 NALCN
LARP1 DMTF1 CPSF6 CHD2 RNF216 VPS13C KCTD3 BCAS3 NME7 MIR100HG SMARCA2 HECTD1 WAC DOCK4 MKLN1 MTMR3 RERE TXNRD1 ZNF652 PTPRD NFAT5 CUL5 MLH3 RAD50 ST7
DDX5 SNAP25 POGZ LRP1B BPTF ADAM10 SGMS1 JAK1 ABLIM1 MICU1 ABI2 NIPBL NSD1 AOPEP NAV1 CADM2 SLTM SMA4 ARIH1 ITCH RICTOR PUM1 SESN1 ZNF532 ZNF407
NPTN ZMYM4 GNAQ SSH2 PCBP2 NUCKS1 FRMD4A ASH1L NTM CDK13 ZNF148 PSMA3-AS1 TENM4 BTBD9 ZC3H13 KIAA0319L CAPZB NRF1 HSD17B4 TSPAN5 PTK2 PPIP5K2 MEF2C TOP2B ELP2
SEPTIN11 ACTG1 RTN3 VPS13B GATAD2B RSF1 BABAM2 BRWD1 CCDC92 ITSN1 REPS1 CSPP1 CAMTA1 ZBTB38 CDK14 ZNF207 ITFG1 MYCBP2 TSC22D1 ZDHHC17 CCNI SLC2A13 ASXL1 CLASP2 FRS2
NEK1 MTSS1 TRAF3IP2-AS1 CAB39 ANKS1A ANKIB1 EPB41L3 ANKRD17 DYRK1A NBEA TAF15 ZNF518A LRRFIP2 PHF20L1 TRA2A TNKS2 GAPDH MRTFB HERC4 RBM26 EIF4G3 RPS6KA2 MAP1B DZIP3 PKP4
MT-ATP6 LOC105376066 TBC1D5 APBB2 SCMH1 HIBADH UBR5 PDS5A ZCCHC7 CSTPP1 VAPA SREK1 NCOA7 RALGAPA1 RANBP2 GRID1 HOOK3 ARHGAP5 ARID4A DCAF6 ARID4B PHF3 DOCK9 RABGAP1L PLCB1
DIP2C MTDH GALK2 SRSF7 CLOCK KCNQ1OT1 FBXW7 ADGRB3 HNRNPA2B1 MT-ND1 NAP1L1 LINC00632 MICU3 MAN1A2 GPM6A DYNC2H1 ANKRD28
